peptidyl-cysteine S-nitrosylation (GO:0018119)
Gallus gallus, miEAA, GO Annotations indirect mature

microRNAs (1):
- gga-miR-2131-5p
